Organism: Homo sapiens
Source: Harmonizome dataset TargetScan Predicted Nonconserved microRNA Targets
Set type: microRNA
Association: target gene-microRNA associations predicted using nonconserved miRNA seed sequences
Measurement: association by computational motif search

Genes (696):
ACSL1, PSMD10, SNX12, APCDD1L, PRIMA1, RFESD, UNC13C, AOPEP, C1orf226, GSTZ1, MMS19, ARHGAP6, INO80C, PABIR1, PGGT1B, IKBKB, RBM34, SLC22A11, ZNF782, ZNF564, HOXA3, MAP9, RPL37, UHMK1, HYI,
UBALD2, VDR, TMED5, CBR4, UBL4B, FAABTP, OPRK1, RIPOR2, KCNMB4, TEK, KLK10, KRTAP10-11, ZNF341, TAFA4, PTAR1, RAB3GAP2, PRR23B, SETDB2, NDUFAF3, GPATCH1, NOS3, REEP4, ARHGEF10, TMSB4Y, STK32B,
LSMEM1, UGT2A1, PFAS, PADI2, NUAK2, KIF16B, SLC6A13, SEPTIN4, HTR3E, NYAP2, INHBC, CCDC42, ARHGAP17, APOL3, DBNDD1, ZNF326, RECQL5, IBA57, PITHD1, ZNRF2, UGT2A2, HMGN4, ST6GALNAC1, TIMMDC1, PTH1R,
KRTAP1-5, ZNFX1, HDAC1, MT3, C15orf32, IMP4, TNFSF10, ANKLE1, RAB6C, GLOD5, YBEY, SGCA, GPA33, ZMYM1, THAP11, CAPN11, CIMAP1C, TMEM127, KIF4B, ALDH1B1, ETS1, TXNL4B, SARM1, CRACR2A, PDE5A,
ZNF214, SMYD5, GALNT10, PNPLA2, ASTN1, HIP1, MFSD6L, BAX, OPA3, CHRNA10, LURAP1, FEM1A, TRAF5, TMPRSS2, KIFC2, ZNF488, PSD4, UGGT2, ALDH3A1, DHRS12, MYDGF, CUBN, MTR, TTLL1, FKBP10,
RIN1, DSCR4, ATP1A4, NT5DC1, UTS2B, ZNF780A, SLC7A6OS, COMT, SYT15, ENAH, ZNF33B, SLC6A2, GATD3, FGF1, AEBP1, CEACAM21, CHRNE, PRICKLE4, ACP3, ACP2, CCDC57, UBR3, JAG1, MED10, TMEM14A,
SRRM3, GYPC, PPP1R8, LFNG, GRAPL, ACVRL1, MISP, CELF5, GPR6, CAPNS1, ARFGEF2, MTCL2, CARINH, CEACAM4, RPH3A, TGM2, NSFL1C, CDC25B, DFFB, RNF5, BIRC7, NHLRC3, TRIM59, LRTM2, SLC35F2,
RBM20, CYB5D2, SERPINA1, SMARCC2, CEP85, NADK, CTSS, XBP1, TBC1D17, KRTAP2-1, KRTAP2-2, GPKOW, SYT12, PLEKHO2, CYTH2, METTL13, CCDC134, PDXP, TTC38, EXOC2, DGCR2, CNIH1, TMTC4, CES3, SOCS5,
WFDC5, CHI3L1, DIDO1, MAP6, MAPK3, SLC6A3, F8, IL33, ARL6IP6, DOK2, RIPPLY3, LTF, ZSCAN30, SOCS2, COL4A6, NAGPA, FAM222A, DLGAP1, SH2D5, PROP1, ASXL1, MAP3K14, FAM234A, WNT8B, PWWP2A,
ESPNL, FOXP1, ALS2, TMCC2, RAB3GAP1, NALF1, MFAP4, CARTPT, GCFC2, TNFAIP1, NDUFC2, ITGAL, ZKSCAN3, SEMA4F, PLSCR4, DAPK2, UBQLNL, SLC20A1, ZNF33A, COL4A3, HOPX, BTBD1, SNHG28, MBLAC2, TRDN,
GLE1, TTC39B, TSEN2, GLYAT, TMEM245, ZFP82, NMB, DGKG, PRDM10, KCNB1, PPP1R1A, KRT78, ASF1B, RXFP2, NECTIN1, IHO1, MXRA8, KCTD15, SNAPC4, SAR1A, SPIRE1, KRT5, CLDN5, NDUFAF4, SALL2,
HNF1A, NTRK3, SLC52A3, CBX2, PRSS16, PLBD2, BCKDHB, PVRIG, GLYCTK, CLDN23, IPO7, BBS4, CDR2L, CYB561, P2RY2, RGS22, MLXIP, CEP44, IP6K1, WAC, PTAFR, PDE4A, COA8, RNASE6, TMEM258,
GINS3, TBPL1, GRIN2A, SIGMAR1, BORCS6, CAND1, RNFT2, AK1, SPATA13, CNKSR2, DEUP1, PMVK, FAM131A, USP20, TMEM132E, LRP4, ADGB, C2CD2L, GPR26, RGS16, RBX1, TMEM216, GPLD1, ABCC5, ZC3H4,
TTC27, HR, PEX10, MAFF, ARHGAP10, TUBB8, MED15, MYO15A, SLC13A1, TLR5, COA7, SLC16A10, SLC36A1, SLC13A3, SUSD1, RSAD1, SORBS1, PLK4, DERA, SLC12A6, SKA1, PCDH20, STK26, TASOR, RNF8,
SPNS2, SIT1, FBLIM1, LY75-CD302, TMPRSS13, CDC14A, CDC42BPB, GIT2, PRXL2C, DDX11, LAIR1, DGCR6L, PYGO2, PITPNM2, LOC389831, CD302, TGM4, CERK, EXOC3-AS1, NCKAP1, LAMTOR3, KCNN1, MAPK1, FBXO25, GID8,
CPXM2, CREBL2, EIF4A3, MAGEB2, MAGEB4, RPIA, TYMSOS, ROR2, TRPC5, CYRIB, DGCR6, ZNF662, MARVELD1, NOMO1, NOMO3, PHF20L1, TMEM43, RGS7BP, HAP1, TMEM18, MIMS1, LYSMD2, SNX24, MVB12B, ABCB10,
ING1, FAM220A, FOXI2, OAS2, AKR1C2, LEKR1, PLXNB3, ADAR, GLIPR2, AHDC1, NRIP2, CALB2, PDXK, TULP4, ARHGAP42, QSOX2, USP15, USP19, LRRFIP1, ATP2A3, BRAP, KCNJ5-AS1, NSRP1, PDK2, ZNF839,
TEX2, PGRMC2, ERC1, HCLS1, IFNAR1, ATP6V1E1, RNF214, SYNJ2, CASR, ASB1, RMND5B, ADPRM, APOD, VANGL2, UBE2D4, QTRT2, ENTREP3, CCN5, PODN, OXR1, DHX8, NR4A3, CLSTN1, TYRO3, P4HTM,
FAM163A, POLR2A, KLLN, TMPPE, EEF1A1, PMPCB, VPS26A, PARP14, ACER3, VGLL2, CCDC144NL, TDRD1, GPX4, COL4A5, ALPK2, COA3, ELFN2, ATG7, SLC25A6, RNF169, TRIAP1, NAA11, ZNF749, SLC1A5, JAML,
RBM14, ACSBG2, PAPOLG, PURB, P2RY8, FCRL1, RASL12, KBTBD12, SRSF7, PIGZ, FOSL2, TRIP6, PUM1, PCYOX1, GALNT18, TK2, SIN3A, MXRA5, SLC60A1, DCTN4, SCP2, FAM91A1, PGPEP1, CCDC137, MMAB,
HAGH, CEND1, FBXO17, LSM11, OSTC, POU2AF1, ACOXL, ZNF2, HAMP, BTN2A1, DHRS4L1, ULK2, MRPL30, AP3B1, PROK1, CKAP5, FOXD4L1, PHACTR3, KMT5B, MED19, NISCH, ATPAF1, TLDC2, PTK6, NRG4,
SLC25A42, MRPL22, DBH, CD38, NCS1, TRAF1, INTS7, GABARAP, TDRKH, ZSCAN23, BHLHE40, LARP1B, ZNF12, GNAO1, TP53TG3C, ATP6V1C2, KRTAP5-4, DPYSL5, SAMD10, COPS2, GYPE, ATXN7L3, BAAT, RUNX3, ZNF799,
PDE11A, DSTYK, NUCB1, LCT, RGSL1, CLRN1, PLXDC1, C11orf21, ARSB, ARHGAP18, SHROOM3, CPSF2, FYRD1, GYPB, LRCH1, NT5DC3, ISCU, ADSS2, LINC02874, CPSF4, DOLPP1, PEBP1, MS4A2, BEND2, WDR83OS,
LRRC14, PID1, ZNF443, PARP16, FBXO32, KCNK10, OCRL, PRSS12, PPP1R3D, AK8, SLX1A, SLX1B, C1orf210, FUT3, DEDD2, SLC22A15, TAFA2, KCNC4, RPS6KL1, UFM1, PRDM4, KIAA1549, RIMBP2, ARHGAP35, CWF19L1,
TSPYL6, TUT4, SERPIND1, CEACAM16, CACFD1, CDIPT, B4GALT2, ARHGEF3, SLC4A8, RAB6D, LPAR2, ERP29, ADGRF2P, TEF, PKHD1, FZD3, MCUR1, PRTG, COG2, TARM1, TRAF7, TRA2B, SEMA5A, UPP1, PTPN5,
MAP3K4, DHRS4L2, FAM161B, FGFR1, IL3, TMEM45B, NXNL2, EMCN, HPS4, SESN1, CNTNAP1, HOXC4, WWOX, GRIK2, MIEF2, SYNCRIP, DEFB119, CD27, AHNAK2, RGS9, NFIA, PTPN18, SLC25A39, CNNM3, PADI1,
OTOR, LIMK2, DNAJB9, FUT5, KAZN, EDRF1, ZNF69, SLC1A4, LPIN2, COL6A3, CNTNAP3, RNF115, THAP12, PPP1R16B, ACVR1B, ZDHHC7, TMEM101, QKI, XRN1, ARNT2, PAGR1, CELSR2, ATF7IP2, AMMECR1L, ESR1,
SLC9C1, SLC6A12, DNAAF8, ZNF48, CNTNAP3B, ETFRF1, SLC5A7, CRIP2, LETM1, CCDC33, TRAK1, FAM234B, FBP1, B3GNT4, LAMC3, UTP14C, RFC1, ZNF689, TTYH2, HYAL3, NXPH4

Gene list: hsa-miR-214
Link: http://www.targetscan.org/cgi-bin/targetscan/vert_70/targetscan.cgi?mirg=hsa-miR-214
